Organism: Schizosaccharomyces pombe
Source: PomBase single-locus phenotype annotations

Genes whose perturbation gives this phenotype (11):
- acp2 (F-actin-capping protein beta subunit acp2): acp2delta (deletion, microscopy) PMID:15743909
- prp16 (ATP-dependent RNA helicase Prp16): prp16-1 (unknown, Not assayed or wild type, microscopy) PMID:9003295
- dis1 (TOG/XMAP215 microtubule plus end tracking polymerase Dis1): dis1-deltaKpnBam (partial_amino_acid_deletion, Overexpression, cell growth assay) PMID:9078390; dis1+ (wild_type, Overexpression, cell growth assay) PMID:9078390
- brl2 (histone H2B-K119 ubiquitin ligase complex (HULC) subunit, ubiquitin-protein ligase E3 Brl2): brl2delta (deletion, microscopy) PMID:23697806
- nda3 (beta-1 tubulin): nda3-KM311 (amino_acid_mutation, Not assayed or wild type, microscopy) PMID:6094012
- gsf1 (protein gsf1): gsf1delta (deletion, microscopy) PMID:23697806
- rbm10 (RNA-binding protein): rbm10+ (wild_type, Overexpression, microscopy) PMID:33468217
- spt7 (SAGA complex bromodomain subunit Spt7): spt7delta (deletion, microscopy) PMID:23697806
- myo52 (myosin type V): myo52+ (wild_type, Overexpression, microscopy) PMID:11112691
- ace2 (DNA-binding transcription factor Ace2): ace2delta (deletion, microscopy) PMID:23697806
- hfi1 (SAGA complex subunit Hfi1/Ada1): hfi1delta (deletion, microscopy) PMID:23697806

Further genes annotated to more specific terms (69):
- tfb1 (transcription factor TFIIH complex subunit Tfb1)
- kgd1 (alpha-ketoglutarate dehydrogenase)
- tef102 (translation elongation factor EF-1 alpha Ef1a-b)
- skb15 (p21-activated protein kinase inhibitor Skb15)
- mal3 (microtubule-binding protein Mal3)
- tho7 (THO complex subunit Tho7)
- pkd2 (plasma membrane TRP-like calcium ion channel Pkd2)
- srb7 (mediator complex subunit Med21)
- med7 (mediator complex subunit Med7)
- mzt1 (putative mitotic spindle organizing protein Mzt1)
- cwf14 (regulator Swf14)
- srb6 (mediator complex subunit Med22)
- mid1 (anillin-related medial ring protein Mid1)
- cnb1 (calcineurin regulatory subunit B)
- ppr10 (protein Ppr10)
- nuc2 (anaphase-promoting complex TPR lobe subcomplex subunit Apc3)
- med15 (mediator complex subunit Med15)
- rrn5 (RNA polymerase I upstream activation factor complex subunit Rrn5)
- rlc1 (myosin II regulatory light chain Rlc1)
- bgs1 (primary septum and spore wall linear 1,3-beta-glucan synthase catalytic subunit Bgs1)
- snu4 (ncRNA)
- nup211 (nucleoporin nup211)
- prp2 (U2 small nuclear RNA auxiliary factor small subunit, U2AF-59)
- alp21 (tubulin-specific chaperone cofactor E)
- med31 (mediator complex subunit Med31)
- pck2 (protein kinase C Pck2)
- pck1 (protein kinase C (PKC)-like Pck1)
- mrp1 (ncRNA)
- lsd1 (histone demethylase SWIRM1)
- noc3 (Noc2p-Noc3p complex subunit Noc3)
- med18 (mediator complex subunit Med18)
- mcl1 (DNA polymerase alpha accessory factor Mcl1)
- hos2 (class 1 histone deacetylase Hos2)
- spt20 (SAGA complex subunit Spt20)
- alp11 (tubulin-specific chaperone cofactor B)
- naa25 (NatB N-acetyltransferase complex regulatory subunit Naa25)
- ask1 (DASH complex subunit Ask1)
- pof10 (F-box/WD repeat protein Pof10)
- cdr2 (serine/threonine protein kinase Cdr2)
- act1 (actin)
- ppb1 (calcium-dependent serine/threonine protein phosphatase calcineurin catalytic subunit Ppb1)
- pmk1 (MAP kinase Pmk1)
- lsd2 (histone demethylase SWIRM2)
- mid2 (septin ring organizing protein)
- imp2 (F-BAR domain protein Imp2)
- sbg1 (actinomyosin ring linker protein Sbg1)
- alp41 (GTP-binding protein involved in beta-tubulin folding Alp41)
- byr4 (two-component GAP Byr4)
- mcs2 (transcription factor TFIIH complex cyclin Mcs2)
- mtr10 (karyopherin Mtr10)
- cdc8 (tropomyosin)
- uaf2 (U2 auxiliary factor small subunit Uaf2)
- med20 (mediator complex subunit Med20)
- rho1 (Rho family GTPase Rho1)
- ase1 (antiparallel microtubule cross-linking factor Ase1)
- mms19 (TFIIH regulator Mms19)
- fkh2 (DNA-binding forkhead transcription factor Fkh2)
- klp3 (kinesin-like protein Klp3)
- sep1 (DNA-binding forkhead transcription factor Sep1)
- tbc1 (tubulin specific chaperone cofactor C Tbc1)
- med8 (RNA polymerase II mediator complex subunit Med8)
- spt8 (SAGA complex subunit Spt8)
- myo2 (myosin II heavy chain myo2)
- rst2 (DNA-binding transcription factor, glucose starvation sensing, Rst2)
- pom1 (DYRK family cell polarity protein kinase Pom1)
- cdc15 (F-BAR domain protein Cdc15)
- med9 (protein Med9)
- sak1 (DNA-binding transcription factor Sak1)
- pps1 (CDP-diacylglycerol-serine O-phosphatidyltransferase Pps1)

Phenotype: branched, elongated cell
A cell morphology phenotype observed in the vegetative growth phase of the life cycle in which a cell is branched and elongated.
Identifier: FYPO:0001512
Synonyms: branched, elongated cell during vegetative growth; branched, elongated vegetative cell; branched, long cell
Parent terms: is a branched vegetative cell; is a elongated vegetative cell
Child terms with annotated genes: branched elongated multinucleate aseptate vegetative cell (3); inviable branched, swollen, elongated vegetative cell (6); inviable after spore germination, single or double cell division, branched, elongated cell (2); branched, elongated, septated cell (67); branched, swollen, elongated, multinucleate vegetative cell (2)
